Organism: Homo sapiens
Source: Alliance of Genome Resources disease annotations
Evidence codes: IAGP association of genotype and phenotype

Associated genes (1):
- PTPRQ (protein tyrosine phosphatase receptor type Q): implicated, IAGP

Disease: autosomal dominant nonsyndromic deafness 73
An autosomal dominant nonsyndromic deafness that has material basis in heterozygous mutation in the PTPRQ gene on chromosome 12q21.
Identifier: DOID:0080269
Synonyms: autosomal dominant deafness 73; DFNA73; HEARING LOSS, AUTOSOMAL DOMINANT 73
Parent terms: is a autosomal dominant nonsyndromic deafness
